Organism: Sus scrofa
Source: Gene Ontology annotations
Aspect: biological process
Evidence codes: IBA biological aspect of ancestor; IEA electronic annotation; ISS sequence or structural similarity

Genes annotated directly (5):
- JAK2 (Janus kinase 2): involved in, ISS; IBA; IEA
- STAT5A (signal transducer and activator of transcription 5A): involved in, IBA; ISS
- STAT5B (signal transducer and activator of transcription 5B): involved in, ISS; IBA
- GHR (growth hormone receptor): involved in, IEA; IBA
- DUOX1 (dual oxidase 1): involved in, IEA; ISS

Genes annotated directly: involved in, IBA (48):
- A0A287B4M8
- A0A287BRI2
- A0A5G2QE87
- A0A5G2QUX3
- A0A8W4F8F6
- A0A8W4FK06
- CSF3R (colony stimulating factor 3 receptor)
- F1RNG5
- F3 (coagulation factor III, tissue factor)
- FLT3 (fms related receptor tyrosine kinase 3)
- I3LCM1
- I3LD26
- I3LPG1
- IFNGR1 (interferon gamma receptor 1)
- IFNGR2 (interferon gamma receptor 2)
- IFNLR1 (interferon lambda receptor 1)
- IL10RA (interleukin 10 receptor subunit alpha)
- IL11RA (interleukin 11 receptor subunit alpha)
- IL12RB2 (interleukin 12 receptor subunit beta 2)
- IL13RA1 (interleukin 13 receptor subunit alpha 1)
- IL13RA2 (interleukin 13 receptor subunit alpha 2)
- IL18 (interleukin 18)
- IL1B (interleukin 1 beta)
- IL20RA (interleukin 20 receptor subunit alpha)
- IL21R (interleukin 21 receptor)
- IL22RA1 (interleukin 22 receptor subunit alpha 1)
- IL22RA2 (interleukin 22 receptor subunit alpha 2)
- IL23R (interleukin 23 receptor)
- IL2RG (interleukin 2 receptor subunit gamma)
- IL5RA (interleukin 5 receptor subunit alpha)
- LEPR (leptin receptor)
- LIFR (LIF receptor subunit alpha)
- LOC100511639 (leukocyte immunoglobulin-like receptor subfamily B member 3-like)
- LOC100517285 (leukocyte immunoglobulin-like receptor subfamily A member 6)
- LOC100521529 (leukocyte immunoglobulin-like receptor subfamily A member 6)
- LOC100522225 (leukocyte immunoglobulin-like receptor subfamily B member 3)
- LOC100525227 (leukocyte immunoglobulin-like receptor subfamily A member 6)
- LOC100620339 (colony stimulating factor 2 receptor subunit alpha)
- LOC100622460 (leukocyte immunoglobulin-like receptor subfamily A member 6)
- LOC100624191 (leukocyte immunoglobulin-like receptor subfamily A member 6)
- LOC100627648 (cytokine receptor-like factor 2)
- LOC110255300
- LOC110258578
- NCK1 (NCK adaptor protein 1)
- PIGE-108A11.3 (leukocyte immunoglobulin-like receptor-like)
- PRLR (prolactin receptor)
- SOCS2 (suppressor of cytokine signaling 2)
- TNFRSF19 (TNF receptor superfamily member 19)

Genes annotated directly: involved in, IEA (31):
NFKBIZ IL1RAPL2 IL6 PTPN11 LOC102161330 ME3 RELA EDN2 CX3CR1 CNTFR CD44 CCL2 SLC1A1 CSF1R EBI3 IL6R IL1R2 TNFSF11 CLCF1 NUMBL IRS1 EREG IL36R FER TRAF5
EDA IFNB1 STAT4 IFNAR1 PIK3R1 IL7

Genes annotated directly: involved in, IBA; IEA (12):
- IL31RA (interleukin 31 receptor A)
- IL10RB (interleukin 10 receptor subunit beta)
- JAK1 (Janus kinase 1)
- JAK3 (Janus kinase 3)
- OSMR (oncostatin M receptor)
- IRAK4 (interleukin 1 receptor associated kinase 4)
- IRF5 (interferon regulatory factor 5)
- CRLF1 (cytokine receptor like factor 1)
- EDAR (ectodysplasin A receptor)
- TYK2 (tyrosine kinase 2)
- IL6ST (interleukin 6 cytokine family signal transducer)
- IL1A (interleukin 1 alpha)

Genes annotated directly: involved in, ISS (4):
KIT, DUOX2, TNFRSF1A, LOC100520680

Further genes annotated to more specific terms (195):
A0A287BEA6, A0A4X1W6J7, A0A5G2QA15, A0A5G2QHB7, A0A5G2QVF6, A0A8W4F7R3, ACKR1, ACKR2, ACKR3, ACKR4, ADAM17, ADIPOQ, ADIPOR1, ARHGEF2, ARRB2, BDKRB2, BIRC2, CARD14, CCL11, CCL14, CCL16, CCL19, CCL22, CCL25, CCL26,
CCL3L1, CCL4, CCL5, CCL8, CCR1, CCR10, CCR2, CCR3, CCR4, CCR5, CCR6, CCR7, CCR8, CCR9, CCRL2, CD4, CD70, CD74, CEBPA, CHUK, CNTF, CSF1, CSF2, CSF2RB, CSF3,
CTF1, CTR9, CXCL11, CXCL12, CXCL8, CXCR3, CXCR4, CXCR5, CXCR6, DAB2IP, EGR1, ENTREP1, EPO, EPOR, FAS, FCER1G, FOXC1, FOXO3, GPR25, GPR35, GPR75, HAX1, HCLS1, IFITM1, IFN-ALPHA-1,
IFN-ALPHA-10, IFN-ALPHA-15, IFN-ALPHA-8, IFN-DELTA-2, IFN-DELTA-6, IFN-OMEGA-2, IFN-OMEGA-5, IFN-OMEGA-7, IFNAR2, IFNE, IFNG, IKBKB, IKBKE, IL10, IL11, IL12A, IL12B, IL13, IL15, IL17F, IL17RA, IL17RB, IL17RD, IL17REL, IL18R1,
IL18RAP, IL19, IL1R1, IL1RAP, IL2, IL23A, IL27RA, IL2RA, IL2RB, IL33R, IL34, IL4, IL4R, IL5, IL7R, IL9, IL9R, IRAK1, IRAK2, IRF1, IRF3, LEP, LOC100124654, LOC100155760, LOC100156936,
LOC100515345, LOC100519082, LOC100622590, LOC100626247, LOC100737904, LOC102161418, MAPK3, MAS1, MKKS, MPL, MX1, MYD88, NFKB1, NFKBIA, NOL4L, NOTCH1, NSMAF, OAS1, OAS2, OASL, OSM, P49879, PDGFB, PLVAP, PRKAA2,
PRL, PTK2B, RAF1, RHEX, RPS6KA4, RPS6KA5, RRAGA, SH2B3, SIN3A, SMAD4, SRC, ST18, STAT1, STAT2, STAT3, STAT6, SYK, TFF2, THPO, TIFA, TNF, TNFRSF11A, TNFRSF13C, TNFRSF17, TNFRSF18,
TNFRSF1B, TNFRSF4, TNFSF18, TNIP2, TOLLIP, TRADD, TRAF1, TRAF2, TRAF3, TRAF3IP2, TRAF6, TRIM65, TXNDC17, UGCG, USP25, WBP1L, WNK1, XCL1, XCR1, YAP1

GO term: cytokine-mediated signaling pathway
The series of molecular signals initiated by the binding of a cytokine to a receptor on the surface of a cell, and ending with the regulation of a downstream cellular process, e.g. transcription.
Identifier: GO:0019221
Synonyms: cytokine and chemokine mediated signaling pathway; cytokine mediated signalling pathway
Parent terms: is a cell surface receptor signaling pathway; part of cellular response to cytokine stimulus
Child terms with annotated genes: tumor necrosis factor-mediated signaling pathway (41); leptin-mediated signaling pathway (5); adiponectin-activated signaling pathway (3); interleukin-18-mediated signaling pathway (5); macrophage migration inhibitory factor signaling pathway (1); interleukin-12-mediated signaling pathway (5); interleukin-15-mediated signaling pathway (7); interleukin-4-mediated signaling pathway (6); interleukin-13-mediated signaling pathway (5); interleukin-5-mediated signaling pathway (5); Kit signaling pathway (2); interleukin-2-mediated signaling pathway (7); interleukin-7-mediated signaling pathway (5); interleukin-8-mediated signaling pathway (2); interleukin-9-mediated signaling pathway (6); macrophage colony-stimulating factor signaling pathway (2); interleukin-11-mediated signaling pathway (6); interleukin-23-mediated signaling pathway (5); interleukin-3-mediated signaling pathway (5); granulocyte-macrophage colony-stimulating factor signaling pathway (3); granulocyte colony-stimulating factor signaling pathway (3); prolactin signaling pathway (4); erythropoietin-mediated signaling pathway (5); oncostatin-M-mediated signaling pathway (7); interleukin-33-mediated signaling pathway (6); interleukin-17A-mediated signaling pathway (3); interleukin-34-mediated signaling pathway (2); chemokine-mediated signaling pathway (56); interleukin-6-mediated signaling pathway (12); interleukin-27-mediated signaling pathway (6); ciliary neurotrophic factor-mediated signaling pathway (6); interleukin-1-mediated signaling pathway (17); interleukin-17-mediated signaling pathway (12); interleukin-10-mediated signaling pathway (5); interleukin-19-mediated signaling pathway (4); interleukin-22-mediated signaling pathway (2); interferon-mediated signaling pathway (41)
